# proton channel activity

Organism: Escherichia coli K-12
Source: Gene Ontology annotations
Aspect: molecular function
Evidence codes: TAS traceable author statement

Enables the facilitated diffusion of a hydrogen ion (by an energy-independent process) involving passage through a transmembrane aqueous pore or channel without evidence for a carrier-mediated mechanism.

Genes annotated directly (2):
- motA (motility protein A): enables, TAS PMID:12500982
- motB (motility protein B): enables, TAS PMID:12500982

Further genes annotated to more specific terms (9):
- atpA (ATP synthase F1 complex subunit alpha)
- atpB (ATP synthase Fo complex subunit a)
- atpC (ATP synthase F1 complex subunit epsilon)
- atpD (ATP synthase F1 complex subunit beta)
- atpE (ATP synthase Fo complex subunit c)
- atpF (ATP synthase Fo complex subunit b)
- atpG (ATP synthase F1 complex subunit gamma)
- atpH (ATP synthase F1 complex subunit delta)
- fliI (flagellar export ATPase FliI)

Identifier: GO:0015252
Synonyms: hydrogen ion channel activity
Parent terms: is a monoatomic cation channel activity; is a proton transmembrane transporter activity
Child terms with annotated genes: proton-transporting ATP synthase activity, rotational mechanism (9)
